Organism: Homo sapiens
Source: Enrichr library Rare Diseases AutoRIF Gene Lists
Set type: genes associated with a disease
Resource: https://amp.pharm.mssm.edu/geneshot/

Genes (81):
HOXA2, TBX1, FGF3, BAD, ATP13A3, NODAL, SRI, XXYLT1, VIP, PAX3, RARG, FGF8, CFP, CYP26A1, RARA, HIC2, VHL, SEMA7A, SALL1, CACNA1C, MAPK1, SIX6, NF1, CHAT, WNT1,
VEGFA, RECK, CYP26B1, SIRPA, OFD1, OTX2, CARS1, DPT, BOLL, ROBO1, AGA, C2, PIP, PAM, CA8, WNT5B, FGFR2, CAD, SHROOM3, MOS, TEF, MYT1, RARB, BCR, SMS,
CD1A, SRL, ARX, EDNRB, NKX3-2, FH, GPI, MTHFR, SIX1, NRP2, ERG, CHD7, HPCA, EPAS1, EYA1, MYCN, TCOF1, ZIC3, ARC, OCLN, GBX2, KLF12, MSC, NF2, MAL,
GATA3, PLCD3, SMARCB1, SCD, FOS, CLPS

Set: Goldenhar disease
